Transcription factor: TPRX1 (tetrapeptide repeat homeobox 1)
Species: Homo sapiens
Database: ChEA3, GTEx co-expression library
Content: the 300 genes whose expression follows the factor's most closely across GTEx samples

Co-expressed genes (300):
TEX101, FMR1NB, SYCP1, DMRTC2, CCDC172, ASZ1, MEIOB, MEIOSIN, TDRG1, LINC02116, MAJIN, SYCP3, DAZL, ZCWPW1, SPO11, SSX3, DPEP3, DCAF4L2, PRR23A, C5orf47, SMC1B, RNF17, TEX14, ZNF541, KASH5,
FKBP6, TERB1, KCTD19, STK31, PRDM9, MOV10L1, PASD1, VCX3A, DCAF4L1, PRR23B, STAG3, TSPYL6, MAGEB6, HORMAD2, RBM46, C18orf63, HORMAD1, LINC01206, EID3, PRAME, MAGEC2, EXD1, TOPAZ1, IHO1, RBMXL3,
MAGEC1, MAGEA4, CTCFL, TRIM60, SLC25A31, PAGE1, ACTL8, TAF7L, PAGE5, DMRT1, DMRTB1, SYNGR4, TDRD12, TEX19, COX6B2, TEX30, ANHX, DDX4, ADAD2, TCAM1P, LINC01606, LINC01019, SYCE1, GGA1, GDPD4,
PIWIL2, MAGEB2, ATP8B5P, SPATA22, SLC25A3P1, ZPBP2, MAGEA3, KRABD1, CCDC158, PRR19, RAD51AP2, TDRD1, SLC6A10P, VCX2, DNAJC5G, WDR62, FAR2P1, TFDP3, HSF2BP, RBMXL2, LINC00567, MORC1, INCA1, PSMA8, SYCP2,
AURKC, DDX43, LINC01838, TDRD5, LINC00477, TESMIN, PPP1R2C, SYCE2, SAYSD1, FOXR2, LINC02076, NAA11, ZNF560, PRSS38, REDIC1, ZNF473, MRGBP, PRDM7, SPDYA, SRRM2-AS1, SHCBP1L, RBM44, BOLL, C2orf78, MAGEB4,
IFT122, DSCR8, LINC00564, COX8C, MAGEA1, ESX1, FAM228A, PHF7, NUP210L, TUBB4B, DPY19L2P2, TERB2, MAEL, SCAND3, PKMYT1, DEFB123, C9orf43, FOXR1, ZNF729, C5orf58, YBX2, SYCE3, LINC00661, ANKRD31, ABCA17P,
RAD9B, REEP6, MAGEA6, PLEKHG4, LINC02367, RPL39L, PPM1G, NUP188, ISYNA1, WDR87, PAGE2, KDM5B, CCDC73, LEF1-AS1, PPP4R3C, CCDC87, GPR137, SENP1, KDM4D, CCDC150, TCP10L3, SEPTIN14, CCNB3, GSTM3, PFN4,
SPINK2, TBL2, CCHCR1, C19orf84, FBXO47, STKLD1, HSF5, TUBA3C, LINC01815, PIWIL1, LINC00879, TDRD10, CATSPERG, TGIF2LY, ZPBP, LINC01015, DNAAF8, SLC6A16, HENMT1, KDM1A, PRRC2A, LUZP4, ATP8B3, CMTR1, SPATA33,
SPATA8, LDHAL6B, CST9L, NR6A1, NPAP1, KIF24, MEX3B, DNAH8, DDX53, TRPC5OS, FOXN4, MYADML, C16orf95, HDGFL1, TKTL2, FAM225B, TTC21A, TRIM71, GTSF1, LINC00905, CATSPERE, CCDC42, LINC02318, TKTL1, MEIOC,
MAGEB1, SPESP1, TSPY2, RNF113B, PCSK4, LINC02475, CCDC157, LINC00554, CAPN11, FAM225A, TPTE2, LINC00658, GLB1L, CETN3, LINC00837, TMEM225B, CCER1, FBRS, SSX1, CHEK2P2, CFAP144P1, USP29, MAGEA10, PNMA6E, LINC00930,
DRC5, SLC9B1, POM121L2, BRD8, DRC10, CHCT1, BTBD18, CNTD1, LINC02901, SPATA31D1, AKR1E2, ADAM2, RPL10L, UBBP4, AGBL5, TUBA3D, LIN28B, SUPT5H, ZMYND10, FAM9A, BTG4, LRWD1, CCDC116, MARCHF11, LRRC36,
REC114, KRT18P55, SAGE1, PHKG2, TMEM191A, DOT1L, LINC02125, REXO5, VCX, ANKRD30BL, POTEC, C1orf56, NUTM1, C1orf94, RAD17, DEUP1, SLC9C2, FNDC11, PRPS1L1, LINC00654, C2orf42, PABPC3, CT47B1, RUVBL2, FBXW5
